GO term: CoA-transferase activity
Species: Xenopus tropicalis
Database: Gene Ontology annotations
Description: Catalysis of the transfer of a coenzyme A (CoA) group from one compound (donor) to another (acceptor).
Identifier: GO:0008410
Parent terms: is a transferase activity, transferring sulphur-containing groups
Child terms with annotated genes: succinyl-CoA:3-oxo-acid CoA-transferase activity (1); succinate-hydroxymethylglutarate CoA-transferase activity (1)
Aspect: molecular function
Evidence codes: IEA electronic annotation

Genes annotated directly (1):
- oxct1 (3-oxoacid CoA-transferase 1): enables, IEA

Further genes annotated to more specific terms (1):
- sugct (succinyl-CoA:glutarate-CoA transferase)
